# L-malate dehydrogenase activity (GO:0030060)

Organism: Homo sapiens
Source: miEAA, GO Annotations indirect mature

microRNAs (27):
- hsa-miR-337-5p
- hsa-miR-425-3p
- hsa-miR-4477b
- hsa-miR-26b-5p
- hsa-miR-651-3p
- hsa-miR-1301-3p
- hsa-miR-4297
- hsa-miR-5581-5p
- hsa-miR-455-3p
- hsa-miR-186-5p
- hsa-miR-6516-5p
- hsa-miR-222-3p
- hsa-miR-5190
- hsa-miR-4738-3p
- hsa-miR-15b-5p
- hsa-miR-320a-3p
- hsa-miR-6499-3p
- hsa-miR-532-5p
- hsa-miR-4496
- hsa-miR-27b-3p
- hsa-miR-193b-3p
- hsa-miR-1251-3p
- hsa-miR-615-3p
- hsa-miR-193a-3p
- hsa-miR-205-5p
- hsa-miR-484
- hsa-miR-1322
